astrocyte development
Macaca mulatta, Gene Ontology annotations

The process aimed at the progression of an astrocyte over time, from initial commitment of the cell to a specific fate, to the fully functional differentiated cell. An astrocyte is the most abundant type of glial cell. Astrocytes provide support for neurons and regulate the environment in which they function.

Identifier: GO:0014002
Synonyms: astrocyte cell development
Parent terms: is a glial cell development; part of astrocyte differentiation
Child terms with annotated genes: astrocyte activation (9)
Aspect: biological process
Evidence codes: IBA biological aspect of ancestor; IEA electronic annotation

Genes annotated directly (4):
- AGER (advanced glycosylation end-product specific receptor): involved in, IEA
- DLL1 (delta like canonical Notch ligand 1): involved in, IEA
- EIF2B5 (eukaryotic translation initiation factor 2B subunit epsilon): involved in, IEA
- S100A9 (S100 calcium binding protein A9): involved in, IBA

Further genes annotated to more specific terms (8):
APP, C5AR1, GRN, IFNG, IFNGR1, PSEN1, TNFRSF1A, TREM2
